# MORICIZINE

Organism: Homo sapiens
Source: Probes & Drugs

Targets (24):
- SCN7A (sodium voltage-gated channel alpha subunit 7): blocker; drug target
- HTR1A (5-hydroxytryptamine receptor 1A): cellular pActivity 4.89
- SCN10A (sodium voltage-gated channel alpha subunit 10): blocker; drug target
- SCN3A (sodium voltage-gated channel alpha subunit 3): blocker; drug target
- KMT2A (lysine methyltransferase 2A): biochemical pActivity 4.55
- PDE4D (phosphodiesterase 4D): biochemical pActivity 6.11
- SCN9A (sodium voltage-gated channel alpha subunit 9): blocker; drug target
- SCN2A (sodium voltage-gated channel alpha subunit 2): blocker; drug target
- SMN1 (survival of motor neuron 1, telomeric): biochemical pActivity 5.45
- CHRM1 (cholinergic receptor muscarinic 1): biochemical pActivity 4.66
- NR1I2 (nuclear receptor subfamily 1 group I member 2): biochemical pActivity 4.77
- SCN5A (sodium voltage-gated channel alpha subunit 5): inhibitor
- MEN1 (menin 1): biochemical pActivity 4.55
- SCN11A (sodium voltage-gated channel alpha subunit 11): blocker; drug target
- KCNH2 (potassium voltage-gated channel subfamily H member 2): biochemical pActivity 4.72
- SCN1A (sodium voltage-gated channel alpha subunit 1): blocker; drug target
- MAPK1 (mitogen-activated protein kinase 1): biochemical pActivity 5.3
- GAA (alpha glucosidase): biochemical pActivity 5.45
- LMNA (lamin A/C): biochemical pActivity 5.0
- CYP3A4 (cytochrome P450 family 3 subfamily A member 4): biochemical pActivity 5.3
- HIF1A (hypoxia inducible factor 1 subunit alpha): biochemical pActivity 5.8
- RORC (RAR related orphan receptor C): biochemical pActivity 4.45
- SCN8A (sodium voltage-gated channel alpha subunit 8): blocker; drug target
- SCN4A (sodium voltage-gated channel alpha subunit 4): blocker; drug target
